Epichloe festucae E2368: curated Gene Ontology annotations
Source: UniProt-GOA
Evidence codes: ISS sequence or structural similarity

plasma membrane (cellular component, GO:0005886)
- fetC (Iron transport multicopper oxidase fetC): located in, ISS
